GO0008239 dipeptidyl peptidase activity
Homo sapiens, miEAA, miRWalk GO mature

microRNAs (9):
hsa-miR-320a-3p, hsa-miR-1296-5p, hsa-miR-1-3p, hsa-miR-222-3p, hsa-miR-935, hsa-miR-155-5p, hsa-miR-615-3p, hsa-miR-93-5p, hsa-miR-335-5p
